Organism: Bos taurus
Source: Gene Ontology annotations
Aspect: biological process
Evidence codes: IEA electronic annotation

Genes annotated directly (1):
- MTCH2 (mitochondrial carrier 2): involved in, IEA

GO term: alpha helical protein insertion into mitochondrial outer membrane
The import of alpha helical and tail-anchored proteins from the cytosol and their insertion into the mitochondrial outer membrane.
Identifier: GO:7770059
Parent terms: is a intracellular protein transport; is a protein insertion into mitochondrial outer membrane; is a protein localization to mitochondrion; is a protein localization to membrane; is a mitochondrial protein import pathway
